Organism: Homo sapiens
Source: DSigDB
Evidence: text mining of abstracts

Genes named with it (11):
- ARCN1 (archain 1 coat protein complex I subunit delta): PMID 21992217, 23117188, 23412642, 21848706, 24135893, 21781649
- TNF (tumor necrosis factor): PMID 22952743, 20226872, 22306235, 24513870, 21205923, 21342916
- PDE4B (phosphodiesterase 4B): PMID 24152964, 24784567, 22735051, 20621091, 21205923, 23888251
- IRF6 (interferon regulatory factor 6): PMID 22952743, 21205924, 22041526, 21913898, 24105104, 24636089
- PDE1B (phosphodiesterase 1B): PMID 24340020, 23489196, 21205923, 23468885, 23656623
- ACKR5 (atypical chemokine receptor 5): PMID 24010767, 21342916, 21913898, 21913898, 21726210, 24416369
- DDR2 (discoidin domain receptor tyrosine kinase 2): PMID 21737553, 21695651, 20102307, 24507847, 20690782, 23256720
- PDE4A (phosphodiesterase 4A): PMID 21487451, 20687460, 23537365, 23375225, 20969527, 23392624
- CYP2C8 (cytochrome P450 family 2 subfamily C member 8): PMID 21726496, 20466871, 24249758, 20484614, 20484614
- OPTN (optineurin): PMID 21913898, 24636089, 24416369, 24416369, 23936072, 24066150
- ALDH7A1 (aldehyde dehydrogenase 7 family member A1): PMID 23489196, 23987244, 21695650, 21232047, 20381629, 21913898

Compound: Roflumilast
